HOXB3 (homeobox B3)
Homo sapiens, ChEA3 tissue library, retina

Content: genes co-expressed with the factor in samples of this tissue

Co-expressed genes (300):
HOXB4, HOXB2, HOXB5, HOXA7, HOXA5, HOXA4, FOXL1, SNAI2, FOXF1, HOXA2, HOXA3, TNFRSF11B, HOXB6, ICAM5, ABCC4, LPAR1, COL6A3, SOCS1, PTGS1, CCDC68, APOBEC3C, ANPEP, HBD, TRPA1, COL6A2,
RIPOR3, HOXB7, CD248, PAMR1, PDE5A, GALNT5, RP11-404P21.9, TNC, RP11-100G15.10, KDELR3, PRRX2, CHRM2, ACTG2, BDKRB2, SHISA3, EMILIN1, CD109, ALDH1L2, SLFN11, CPED1, MRGPRF, SKAP2, ANGPT1, TEX29, PCOLCE,
GPR20, DPP4, TRPV2, PPARG, CAVIN3, CCN4, ANO4, ADGRE5, PDGFRA, HRH1, HGF, SMURF2, RP13-461N9.2, S1PR2, SLC1A5, TRHDE, TPBG, RP11-686D22.7, TWSG1, COL1A2, CLDN11, CASS4, RP11-807C20.2, HOXC6, IL1R1,
RPL17P40, SNRPGP5, WNT5A, GRK5, ZNF469, LTBP1, PTGER2, HHEX, RP1-140K8.3, HOXA6, BDKRB1, TMEM119, HIC1, TBX3, ARID3A, MRPS21P9, RP11-629O1.3, RP11-501C14.7, ITGA2, ADAMTS2, CTD-2210A23.1, CD44, PRKAA1, THSD4, SLC7A11,
FZD7, RPL36P2, GNB4, AC096921.2, S100A11, IL7R, TBXAS1, COL12A1, RP11-861L17.2, CTD-2228K2.1, COL4A6, SRPX2, CD37, SVEP1, CT62, CDC42EP5, CASP4, SEPTIN11, RASL11A, CASP1, RP11-686D22.3, AC012362.3, RAB3B, SLFN12, CAVIN2,
PITX1, TMEM200B, MMP1, NDUFB5P2, ETV4, ISG15, GBP3, ACVRL1, CLEC11A, HMGN1P2, TWIST2, NTAN1, RP11-15E18.5, PGAM1P7, DSEL, CTB-75G16.1, SRPX, TEK, TCF21, FOXF2, ADAM33, ANXA2R, MICB, HOXB8, SOCS2,
ENG, LY96, CTHRC1, RAC2, ADAMTS1, STK10, TRBV11-3, LTBP4, CTC-421K24.1, TRERF1, COL7A1, VMP1, AP001258.5, COL6A1, NNMT, KISS1, AL049758.2, HAS2, SP140L, BAG2, IL18R1, PLAU, MICAL2, ITPRIPL2, BICC1,
CLMP, SLC38A2, TMEM87B, AC108463.2, RP11-626I20.1, FGL2, PLAT, WNT2, RBMS2, SECTM1, HMSD, BLID, OSMR, SH3BP1, SH3RF3, RP1-315G1.1, DUXA, RCN1, ZCCHC13, KRTAP1-5, GK, C20orf144, COL5A2, RBP5, COL1A1,
FDPSP7, CREB3L1, RP11-21G15.1, BCL10, GCNT7, RFX8, SPRY4, PRKCI, RECK, RP11-603J24.7, DENND3, ARSJ, RP5-827A12.2, RP11-354B3.1, ACTR3, ABC13-47488600E17.1, TAP2, RUNX1, WARS1, S100A6, AC093162.3, TLR6, RP11-87N3.6, SHC1, TRIO,
HTATIP2, TNFSF18, HOXC8, GOLPH3, IL27RA, EVA1B, TRIM25, UBASH3B, FKBP14, MCTS2, CAPZA1, CDC25B, TMPRSS9, TNFRSF19, TMSB10, AREG, RAB13, NSUN2, FXYD5, RBBP8P1, PEAK3, APOBEC3B, ARF6, PHLDA1, BLZF2P,
AHRR, AC004911.2, TNFSF4, SLC6A16, RRP36, TAF13, BRIX1, PLIN3, ZC3HAV1, HSPE1P21, TEAD3, ADAT1, AHNAK, HOXC4, FTSJ1, TEP1, C10orf55, LACC1, TIMM8AP1, CTD-2522E6.4, EIF2AK4, UBE2D3P3, ZNHIT6, GREM1, SHROOM2P1,
WNK4, NABP1, ALPK2, AKIRIN1P2, IKBIP, BARHL1, RAP2B, BATF3, GNL3L, PRELID3BP7, ACTG1P3, RPL31P58, MSANTD3, COLGALT1, NFKBIZ, CXCL10, GLG1, RP13-26D14.2, TNFSF15, ST3GAL1, HELZ2, DDI1, IKBKE, FST, TARS1
